Hereditary Eye Diseases
Rattus norvegicus, Rat Genome Database disease ontology annotations

Transmission of gene defects or chromosomal aberrations/abnormalities which are expressed in extreme variation in the structure or function of the eye. These may be evident at birth, but may be manifested later with progression of the disorder.

Identifier: DOID:9002525
Synonyms: Hereditary Eye Disease
Parent terms: is a eye disease; is a genetic disease
Child terms with annotated genes: bradyopsia (2); Weill-Marchesani syndrome (6); exudative vitreoretinopathy (12); Walker-Warburg syndrome (21); cone-rod dystrophy (122); primary congenital glaucoma (8); vitelliform macular dystrophy (6); bestrophinopathy (2); Bothnia retinal dystrophy (1); megalocornea (10); ataxia-oculomotor apraxia 3 (1); basal laminar drusen (1); renal hypomagnesemia 5 with ocular involvement (2); congenital fibrosis of the extraocular muscles 1 (1); congenital fibrosis of the extraocular muscles 2 (1); congenital fibrosis of the extraocular muscles 3A (2); congenital fibrosis of the extraocular muscles 5 (1); Graves ophthalmopathy (22); ataxia-oculomotor apraxia 4 (1); enhanced S-cone syndrome (3); achromatopsia 4 (1); cataract 22 multiple types (1); cataract 17 multiple types (1); Joubert syndrome 8 (1); pigmented paravenous chorioretinal atrophy (1); familial benign fleck retina (1); retinitis pigmentosa (259); aniridia (8); Duane retraction syndrome (15); gyrate atrophy (3); Leber congenital amaurosis (81); corneal dystrophy (41); Aicardi syndrome (1); hereditary night blindness (27); hereditary retinal dystrophy (2); Glaucoma 1, Open Angle, P (1); X-Linked Macular Dystrophy (1); Albinism (77); Foveal Hypoplasia (16); Congenital Mydriasis (2); Cornea Plana 2 (1); High Hyperopia (6); Vitreoretinopathy with Phalangeal Epiphyseal Dysplasia (1); Alacrima (7); Persistent Hyperplastic Primary Vitreous, Autosomal Recessive (2); Spondyloocular Syndrome, Autosomal Recessive (1); Microcephaly and Chorioretinopathy (4); Hereditary Optic Atrophies (64); Radial Drusen, Autosomal Dominant (2); Retinal Dysplasia (4); Stickler Syndrome, Type I, Nonsyndromic Ocular (1); Congenital Alacrima (1); Rhegmatogenous Retinal Detachment, Autosomal Dominant (1); Achromatopsia 5 (1); PORETTI-BOLTSHAUSER SYNDROME (1); Retinal Dystrophy, Early Onset Severe (7); Cavitary Optic Disc Anomalies (1); Choroideremia (3)
Further genes annotated only to more specific terms: 604
Evidence codes: ISO sequence orthology

Genes annotated directly (13):
- Cimip3 (ciliary microtubule inner protein 3): ISO PMID:9425234
- Col18a1 (collagen type XVIII alpha 1 chain): susceptibility, ISO PMID:12415512
- Ctns (cystinosin, lysosomal cystine transporter): treatment, ISO PMID:26540660
- Guca1a (guanylate cyclase activator 1A): ISO PMID:9425234
- Inpp5e (inositol polyphosphate-5-phosphatase E): ISO from CTD PMID:19668215
- Lrat (lecithin retinol acyltransferase): ISO from CTD PMID:16968212
- Lrp2 (LDL receptor related protein 2): ISO from CTD PMID:17632512
- Ndp (norrin cystine knot growth factor NDP): ISO PMID:1303235
- Plk4 (polo-like kinase 4): ISO from CTD PMID:25344692
- Rgs9 (regulator of G-protein signaling 9): ISO PMID:14702087
- Rlbp1 (retinaldehyde binding protein 1): ISO from CTD PMID:16968212
- Rpe65 (retinoid isomerohydrolase RPE65): ISO from CTD PMID:16968212
- Timp3 (TIMP metallopeptidase inhibitor 3): susceptibility, ISO PMID:9400791
